Organism: Drosophila melanogaster
Source: Gene Ontology annotations
Aspect: cellular component
Evidence codes: IDA direct assay

Genes annotated directly (1):
- Ptth (Prothoracicotropic hormone): located in, IDA PMID:18061567

GO term: varicosity
Non-terminal inflated portion of the axon, containing the specialized apparatus necessary to release neurotransmitters.
Identifier: GO:0043196
Parent terms: is a cellular anatomical structure; part of main axon
